Organism: Drosophila melanogaster
Source: FlyBase phenotype annotations (phenotypic class, or the anatomical structure affected)

Genes whose perturbation gives this phenotype (2):
- Pex1 (Peroxin 1): Pex1<s4868> (embryonic stage 15) PMID:21669930
- mTor (mechanistic Target of rapamycin): mTor<ey.Tag:FLAG> PMID:16785324

Phenotype: eye-antennal disc primordium
Primordium from which the eye-antennal disc develops.
Identifier: FBbt:00001652
Parent terms: is a imaginal disc primordium; part of embryonic antennal segment; part of late extended germ band embryo
